Organism: Mus musculus
Source: miEAA, miRTarBase mature

microRNAs (3):
- mmu-miR-181b-5p
- mmu-miR-503-5p
- mmu-miR-706

microRNA set: Casp3
